# WAY-633457

Organism: Homo sapiens
Source: Probes & Drugs

Targets (4):
- CYP2C9 (cytochrome P450 family 2 subfamily C member 9): biochemical pActivity 5.25
- CYP2C19 (cytochrome P450 family 2 subfamily C member 19): biochemical pActivity 4.95
- CYP3A4 (cytochrome P450 family 3 subfamily A member 4): biochemical pActivity 5.85
- NPSR1 (neuropeptide S receptor 1): biochemical pActivity 5.0
